Organism: Saccharomyces cerevisiae S288C
Source: Saccharomyces Genome Database phenotype annotations

Genes whose perturbation gives this phenotype (1):
- CDC48 (AAA family ATPase CDC48): conditional, classical genetics, ~50% decrease in 3-phosphoglycerate relative to wt PMID:36761826

Phenotype: chemical compound accumulation: decreased (3-phosphoglycerate)
Parent terms: is a chemical compound accumulation: decreased
